# interleukin-17E receptor binding (GO:0030380)

Organism: Homo sapiens
Source: miEAA, GO Annotations indirect mature

microRNAs (2):
hsa-miR-31-5p, hsa-miR-335-5p
